# ZNF469 (zinc finger protein 469)

Organism: Homo sapiens
Source: ChEA3 tissue library, circulatory
Content: genes co-expressed with the factor in samples of this tissue

Co-expressed genes (299):
GLI2 DOK1 CREB3L1 PPARD AL034550.1 SYDE1 CERCAM RUSC2 GRIN2D KCTD11 ABL1 MAPRE3 PLXNA3 SLC16A3 BET1L SHB WNK4 PACS1 SYN1 C11orf24 RCN3 GPC1 SCARF2 POFUT2 PLPPR2
FGFRL1 TSKU KLHL29 BMP1 STBD1 NUMBL FKBP10 GYS1 MYO9B BCL9L CNTNAP1 ERBB2 SEPTIN9 ADGRB2 SDC3 PITPNM1 EFEMP2 PPP2R5B LOXL1 PDLIM7 PCDHGA12 NCDN SSC5D MAFK COL1A1
COL5A1 DNAAF8 ADCY7 BRSK1 TGFB1I1 MNMIP1 RRBP1 LOX MICAL2 ORMDL3 NXPH4 ZNF668 ARHGEF40 MRC2 ZNF275 AC234582.1 IL11 PHLDA3 GFPT2 P4HB TTC7A TBC1D10A ZNF703 PLXNA1 AC145212.2
PLOD1 MIER2 RUSF1 MRAS SEC16A SH3BP5L TRAF3 SEZ6L2 SH3RF1 PCDHGB5 GALNT2 AMPD2 LGALS3BP PDPK2P TESK1 VSTM2L PDLIM2 CEP170B CGB7 PLXNB2 CHPF ARFGAP1 SMG6 HIC1 UFSP1
MMP17 CACNG7 IQSEC2 SLC35C1 ADAMTS2 CHPF2 SPRED2 CLEC11A PCED1B SSH1 ARSA ZFP41 NACC2 ARHGAP1 PIK3R2 TEAD3 MXRA7 SH3BP1 NPHP4 COL1A2 AL590763.16 KSR1 TEKTIP1 LOXL2 SPRN
MDGA1 ZDHHC9 MAP1A SELENOM LRRC73 CIMAP1C MAPK7 PITX3 MEIS3 ABCD1 MEIS3P1 TMEM8B PARP3 SORCS2 GMPPA NAV1 NDST1 GBF1 ACTN1 SRF SLC38A12 PCSK9 MAN2B2 NPAS1 PYCR1
USP35 MYADM SLC35E1 CDC42EP2 TM6SF2 ASB1 LOXL3 AP2A1 RRAS TADA3 RNH1 PANX2 KLHL21 KCNG1 AFAP1 ATP13A1 LRP3 ERCC2 EVC CTC-281F24.5 RTL8C JOSD2 EXT1 ADM2 TRIM8
NRBP2 FAM168A ATP10A AJM1 MRTFA LONP1 PLOD3 CTIF PCDHGA4 ZNF497 LARP6 COL16A1 AZIN2 ZBTB4 SIDT2 RIN1 SYVN1 COL2A1 DBH VASN TMEM256-PLSCR3 SH2D4A FGF2 P3H4 IFNWP19
RP11-1212A22.1 SACK1G EVI5L THY1 SCYL1 CKAP4 KCTD5 ALDH1L2 SNAI1 RFTN1 MAP3K10 IGSF8 KCTD21 ERGIC1 POLD4 TBL2 ASPHD1 RTL6 AHRR F8A3 RAB3A SLC39A13 ASMTL FICD SEC14L2
IL17RA FTCD SPOCD1 CAMKK1 MEAK7 VKORC1 TAGLN MICAL1 STC2 TNFRSF12A IGFBP3 CLIP3 C22orf23 LRP10 BAG3 NGF CDH2 SNX33 TPBG ISLR2 RPL34P17 OSBPL5 PRSS53 ALDOA B4GALT4
SLC38A10 LIMK1 PRAF2 MAN2B1 SLC1A5 LHPP PXDN B4GALT7 SSH3 LMF2 AC138969.4 COL6A1 FOXD1 COL6A2 TRPV2 FSTL3 IL4R CDK20 FCRLB KIF7 NPR2 FLG ABCA2 SEC24D DLG5
GATA6 SLC22A23 POLR3D RAB11FIP5 GGT7 HCG4 HTR6 TTLL11 EMILIN1 ICAM5 CRMP1 SMURF1 MAGED4B B3GNT9 C1QTNF1 GPR176 CLSTN1 RTN2 CACNB1 SIPA1L1 MAGED4 SERPINH1 KDELR3 ZFPM1
